Organism: Homo sapiens
Source: GenCC gene-disease validity submissions

Genes (7):
- ANKS6 (ankyrin repeat and sterile alpha motif domain containing 6): supportive (autosomal recessive, Orphanet) PMID:23793029
- CEP83 (centrosomal protein 83): supportive (autosomal recessive, Orphanet) PMID:24882706
- INVS (inversin): definitive (autosomal recessive, Ambry Genetics); definitive (autosomal recessive, ClinGen) PMID:9744276 PMID:9792867; strong (autosomal recessive, Labcorp Genetics (formerly Invitae)) PMID:12872123; supportive (autosomal recessive, Orphanet); 2 more
- NEK8 (NIMA related kinase 8): supportive (autosomal recessive, Orphanet) PMID:18199800
- NPHP3 (nephrocystin 3): supportive (autosomal recessive, Orphanet) PMID:18371931 PMID:26184788
- TTC21B (tetratricopeptide repeat domain 21B): supportive (autosomal recessive, Orphanet) PMID:21258341
- ZNF423 (zinc finger protein 423): supportive (autosomal recessive, Orphanet) PMID:22863007

Disease: nephronophthisis 2
Identifier: MONDO:0011190
